microRNA set: collagen type III trimer (GO:0005586)
Species: Mus musculus
Database: miEAA, GO Annotations indirect mature

microRNAs (3):
- mmu-miR-29b-3p
- mmu-miR-29a-3p
- mmu-let-7e-5p
